Disease: O'Donnell-Luria-Rodan Syndrome
Species: Homo sapiens
Database: Rat Genome Database disease ontology annotations
Description: A neurodevelopmental disorder characterized by global developmental delay, speech delay, variably delayed intellectual development, and subtle dysmorphic features.
Identifier: DOID:9001969
Synonyms: KMT2E-RELATED CONDITION; ODLURO
Parent terms: is a syndrome; is a Neurodevelopmental Disorders
Evidence codes: IAGP association of genotype and phenotype

Genes annotated directly (1):
- KMT2E (lysine methyltransferase 2E (inactive)): IAGP from ClinVar; IAGP from OMIM; IAGP from ClinVar PMID:25741868; 1 more
